Gene set: PMC8032655 F6
Species: Homo sapiens
Database: Enrichr library PFOCR Pathways 2023
Study: PMC8032655
Set type: genes read from a pathway figure of a published paper
Resource: https://pfocr.wikipathways.org/

Genes (9):
PDK1, SMAD4, SMAD3, EGF, GRB2, INSR, INS, INS2, PTEN
